# PAX7 (paired box 7)

Organism: Homo sapiens
Source: ChEA3 tissue library, breast
Content: genes co-expressed with the factor in samples of this tissue

Co-expressed genes (300):
DNTT KCNA4 SSU72L6 RPL3P1 ABCC12 OR10X1 RP11-63N3.2 AC005033.6 TAS2R41 PKP4P1 RP11-861L17.2 AC062016.1 RP11-575C1.1 MYO5BP1 PPP1R26P3 CTD-3073N11.7 OR52L1 IGKV3-34 IGKV3D-34 AC073465.2 NODAL RP11-188P8.3 AC000362.1 CORO7 MAGEA13P
RP11-466G12.2 CH17-128G5.1 RP11-275A14.1 MTND1P31 GNAI2P2 PPP1R26P5 SNRPGP16 IGHV3OR16-12 AC084290.2 MTND5P3 RP11-707E21.1 SLC7A15P FCF1P9 RP11-144M17.1 MYO5BP3 SLC35G6 RP11-343C2.10 RP11-129H15.1 SNX18P5 FSHR RP11-109L13.1 TEDDM2P RP5-930J4.5 MTND2P25 RPL36AP13
RP11-201K10.3 C3orf85 SH2D6 RP11-311P8.2 OR51B8P TSSK4 RPL26P35 GLYCAM1 RP4-736I12.1 DNAJC18 RP11-597A11.3 SUB1P4 OR5M9 TRBV7-1 MYO5BP2 HAS1 RPL6P8 HIC2 PARD6A OR1D4 OR7E130P LSM7 RP11-775B15.3 PEBP1P3 RP11-762J3.1
RP3-492P14.2 PPP1R26P1 LYZL6 EIF3IP1 SVOPL RP1-209B5.2 NANOGP8 IMPDH1P10 RP11-642D6.1 AK6P2 NBPF22P RPL17P40 SDAD1P2 FAM231A RPL18P13 RP11-457D20.2 NACAP6 RP11-337C18.4 EQTN IFFO1 GARIN3 LRRN4 RP11-107C16.2 OR5P2 RPL7P3
SSU72P1 AC139103.1 RP11-735A19.2 SLC9A3P1 OR7A11P UBAP1 OR11H13P PNLDC1 RP11-166J22.1 RP11-452K20.1 IFT52 HECA SLC25A31 TDGP1 ZPBP NPAP1P4 ASS1P2 RP11-548N1.1 NONO RP11-448N11.3 AC005943.2 RP11-294C11.8 KYAT1 KCTD16 RP11-1267H10.2
RP11-434H6.2 OR5BK1P MRPL42P6 DOK4 RPL30P1 RP11-51C14.1 PRDM16 SPATA19 CTA-150C2.20 UBE2H MAP1LC3B LGALS13 RP11-142L1.3 LAT KCNH4 KRT18P26 S100Z AC006366.3 RP11-694I15.7 RP11-122L4.2 RP11-317B17.3 SCN7A RP11-468N14.11 RBM11P1 CTNNA2
OR6M3P OR2F1 OR4A9P AC010967.1 ZNF487 RP11-436J20.1 OR4C2P PTGER4P3 AC068491.3 RP11-632K21.3 GRIP2 VPREB3 PLPPR1 NUDT2 RP11-494M8.1 AC006026.9 MTCO2P6 RIMKLA RNF157 NDUFS5P4 RP11-452K12.6 ZNF804B NRXN1 RP11-167N24.3 PCSK7
CYP4F10P CNGA2 NR1D2 RP11-308N19.5 MIPEPP2 KLF7P1 FOXD4L1 RCVRN RP11-325P15.2 RP11-49C9.2 FOXD4L3 TMPRSS5 MRPS11P1 RHOH CFAP65 OR2M7 CYP2B6 AC108938.5 OR13C7 SLCO3A1 OR4M1 SIGLEC7 RPS15AP7 CTD-2533K21.3 HSPD1P14
KCNJ18 SLC6A6 OR5D3 RP1-127L4.10 MTND6P1 OR9M1P PIGPP2 AC008173.1 OR2AT2P C11orf42 RP11-703P11.1 CIMIP7 OR7G15P RP11-548K12.12 RP11-468N14.6 OR4S2 LHX5 OR4C50P OR10AB1P RPA2P2 COX6CP2 OR10J1 GAPDHP34 USF2 RP11-432M8.1
PRSS58 OR2AM1P MPPED2 FDPSP6 OR52H2P ATG3P1 AMELY OR7C2 MIX23P2 OR2S2 RP11-757O6.7 UBQLN3 DNAJC19P9 RP11-147B8.1 OR8T1P RP11-40H19.1 RP11-30P21.2 OR4D2 RP11-235D19.4 TPM3P3 FAM27E3 ABHD17AP4 SOX30 GPR6 RP11-611O2.2
RP11-125H8.1 OR7E148P IGLV8OR8-1 OR7G3 RTL1 CCDC70 RPS23P1 MT1JP CTD-2620I22.2 CCDC60 HAND2 FSHB FADS2B OR52Z1 RP1-142F18.2 OR1L6 CTD-2270N23.1 C16orf90 PTTG2 DUX4L4 CACNA1I RBM17P3 HK2P1 RP11-558F24.2 OR11H4
TSKS RP11-548K12.13 CAMKV OR4D1 BMS1P21 DEDD OR3A1 GPR45 OR10J8P DUSP26 OR1J1 MED29 AP004289.2 OR10J3 EEF1A1P32 OR13C9 OR2T34 IQCF1 RP11-747I9.1 RSPH10B TRPM3 KCTD8 NTNG2 FBP2P1 EEF1A1P33
